mir1266
Homo sapiens, Harmonizome dataset GeneRIF Biological Term Annotations

microRNA 1266. microRNAs (miRNAs) are short (20-24 nt) non-coding RNAs that are involved in post-transcriptional regulation of gene expression in multicellular organisms by affecting both the stability and translation of mRNAs. miRNAs are transcribed by RNA polymerase II as part of capped and polyadenylated primary transcripts (pri-miRNAs) that can be either protein-coding or non-coding. The primary transcript is cleaved by the Drosha ribonuclease III enzyme to produce an approximately 70-nt stem-loop precursor miRNA (pre-miRNA), which is further cleaved by the cytoplasmic Dicer ribonuclease to generate the mature miRNA and antisense miRNA star (miRNA*) products. The mature miRNA is incorporated into a RNA-induced silencing complex (RISC), which recognizes target mRNAs through imperfect base pairing with the miRNA and most commonly results in translational inhibition or destabilization of the target mRNA. The RefSeq represents the predicted microRNA stem-loop. [provided by RefSeq, Sep 2009] (NCBI Entrez Gene Database, 100302202)

Set type: biological term
Association: gene-biological term associations from literature-supported statements describing functions of genes
Measurement: association by literature curation

Genes (3):
MIR1207, TERT, MIR1266
